primary autosomal recessive microcephaly 1
Mus musculus, Alliance of Genome Resources disease annotations

A primary autosomal recessive microcephaly that has material basis in homozygous or compound heterozygous mutation in the MCPH1 gene on chromosome 8p23.

Identifier: DOID:0070285
Synonyms: MCPH1; PCC syndrome; premature chromosome condensation syndrome; premature chromosome condensation with microcephaly and mental retardation
Parent terms: is a autosomal recessive primary microcephaly
Evidence codes: IEA electronic annotation

Associated genes (1):
- Mcph1 (microcephaly, primary autosomal recessive 1): implicated via orthology, IEA based on MCPH1 (Hsa)
